# Finnish upper limb-onset distal myopathy

Organism: Homo sapiens
Source: GenCC gene-disease validity submissions

Genes (1):
- HNRNPA1 (heterogeneous nuclear ribonucleoprotein A1): supportive (autosomal dominant, Orphanet) PMID:34722876

Identifier: MONDO:0012410
